Organism: Xenopus laevis
Source: Alliance of Genome Resources disease annotations
Evidence codes: IEA electronic annotation

Associated genes (64):
- actb.L (actin, beta L homeolog): implicated via orthology, IEA based on ACTB (Hsa)
- actb.S (actin, beta S homeolog): implicated via orthology, IEA based on ACTB (Hsa)
- adamts13.L (ADAM metallopeptidase with thrombospondin type 1 motif 13 L homeolog): implicated via orthology, IEA based on ADAMTS13 (Hsa)
- brip1.L (BRCA1 interacting DNA helicase 1 L homeolog): implicated via orthology, IEA based on BRIP1 (Hsa)
- cfh.L (complement factor H L homeolog): implicated via orthology, IEA based on CFH (Hsa)
- cfh.S (complement factor H S homeolog): implicated via orthology, IEA based on CFH (Hsa)
- cfi.L (complement factor I L homeolog): implicated via orthology, IEA based on CFI (Hsa)
- cfi.S (complement factor I S homeolog): implicated via orthology, IEA based on CFI (Hsa)
- cpb2.L (carboxypeptidase B2 L homeolog): implicated via orthology, IEA based on CPB2 (Hsa)
- cpb2.S (carboxypeptidase B2 S homeolog): implicated via orthology, IEA based on CPB2 (Hsa)
- cycs.L (cytochrome c, somatic L homeolog): implicated via orthology, IEA based on CYCS (Hsa)
- cycs.S (cytochrome c, somatic S homeolog): implicated via orthology, IEA based on CYCS (Hsa)
- dbr1.L (debranching RNA lariats 1 L homeolog): implicated via orthology, IEA based on DBR1 (Hsa)
- dbr1.S (debranching RNA lariats 1 S homeolog): implicated via orthology, IEA based on DBR1 (Hsa)
- etv6.L (ETS variant transcription factor 6 L homeolog): implicated via orthology, IEA based on ETV6 (Hsa)
- etv6.S (ETS variant transcription factor 6 S homeolog): implicated via orthology, IEA based on ETV6 (Hsa)
- f3.L (coagulation factor III (thromboplastin, tissue factor) L homeolog): implicated via orthology, IEA based on F3 (Hsa)
- f3.S (coagulation factor III (thromboplastin, tissue factor) S homeolog): implicated via orthology, IEA based on F3 (Hsa)
- f7.S (coagulation factor 7 (serum prothrombin conversion accelerator) S homeolog): implicated via orthology, IEA based on F7 (Hsa)
- fgg.L (fibrinogen gamma chain L homeolog): marker via orthology, IEA based on FGG (Hsa)
- fgg.S (fibrinogen gamma chain S homeolog): marker via orthology, IEA based on FGG (Hsa)
- fli1.L (Fli-1 proto-oncogene, ETS transcription factor L homeolog): implicated via orthology, IEA based on FLI1 (Hsa)
- fli1.S (Fli-1 proto-oncogene, ETS transcription factor S homeolog): implicated via orthology, IEA based on FLI1 (Hsa)
- fyb1.L (FYN binding protein 1 L homeolog): implicated via orthology, IEA based on FYB1 (Hsa)
- fyb1.S (FYN binding protein 1 S homeolog): implicated via orthology, IEA based on FYB1 (Hsa)
- gale.L (UDP-galactose-4-epimerase L homeolog): implicated via orthology, IEA based on GALE (Hsa)
- gale.S (UDP-galactose-4-epimerase S homeolog): implicated via orthology, IEA based on GALE (Hsa)
- gata1.L (GATA binding protein 1 L homeolog): implicated via orthology, IEA based on GATA1 (Hsa)
- gata1.S (GATA binding protein 1 S homeolog): implicated via orthology, IEA based on GATA1 (Hsa)
- gne.L (glucosamine (UDP-N-acetyl)-2-epimerase/N-acetylmannosamine kinase L homeolog): implicated via orthology, IEA based on GNE (Hsa)
- gne.S (glucosamine (UDP-N-acetyl)-2-epimerase/N-acetylmannosamine kinase S homeolog): implicated via orthology, IEA based on GNE (Hsa)
- ikzf5.L (IKAROS family zinc finger 5 L homeolog): implicated via orthology, IEA based on IKZF5 (Hsa)
- ikzf5.S (IKAROS family zinc finger 5 S homeolog): implicated via orthology, IEA based on IKZF5 (Hsa)
- il10.L (interleukin 10 L homeolog): marker via orthology, IEA based on IL10 (Hsa) | implicated via orthology, IEA based on IL10 (Hsa)
- il10.S (interleukin 10 S homeolog): marker via orthology, IEA based on IL10 (Hsa) | implicated via orthology, IEA based on IL10 (Hsa)
- il1b.L (interleukin 1 beta L homeolog): implicated via orthology, IEA based on IL1B (Hsa)
- il1b.S (interleukin 1 beta S homeolog): implicated via orthology, IEA based on IL1B (Hsa)
- il6.L (interleukin 6 L homeolog): marker via orthology, IEA based on IL6 (Hsa)
- il6.S (interleukin 6 S homeolog): marker via orthology, IEA based on IL6 (Hsa)
- itga2.L (integrin subunit alpha 2 L homeolog): implicated via orthology, IEA based on ITGA2 (Hsa)
- itga2b.2.L (integrin, alpha 2b (platelet glycoprotein IIb of IIb/IIIa complex, antigen CD41), gene 2 L homeolog): implicated via orthology, IEA based on ITGA2B (Hsa)
- itga2b.S (integrin subunit alpha 2b S homeolog): implicated via orthology, IEA based on ITGA2B (Hsa)
- itgb3.L (integrin subunit beta 3 L homeolog): implicated via orthology, IEA based on ITGB3 (Hsa)
- itpa.L (inosine triphosphatase L homeolog): implicated via orthology, IEA based on ITPA (Hsa)
- itpa.S (inosine triphosphatase S homeolog): implicated via orthology, IEA based on ITPA (Hsa)
- mastl.L (microtubule associated serine/threonine kinase like L homeolog): implicated via orthology, IEA based on MASTL (Hsa)
- mastl.S (microtubule associated serine/threonine kinase like S homeolog): implicated via orthology, IEA based on MASTL (Hsa)
- mbl2.L (mannose binding lectin 2 L homeolog): implicated via orthology, IEA based on MBL2 (Hsa)
- mthfr.L (methylenetetrahydrofolate reductase (NAD(P)H) L homeolog): implicated via orthology, IEA based on MTHFR (Hsa)
- mthfr.S (methylenetetrahydrofolate reductase (NAD(P)H) S homeolog): implicated via orthology, IEA based on MTHFR (Hsa)
- myh9.L (myosin heavy chain 9 L homeolog): implicated via orthology, IEA based on MYH9 (Hsa)
- myh9.S (myosin heavy chain 9 S homeolog): implicated via orthology, IEA based on MYH9 (Hsa)
- rap1b.L (RAP1B, member of RAS oncogene family L homeolog): implicated via orthology, IEA based on RAP1B (Hsa)
- rap1b.S (RAP1B, member of RAS oncogene family S homeolog): implicated via orthology, IEA based on RAP1B (Hsa)
- src.L (SRC proto-oncogene, non-receptor tyrosine kinase L homeolog): implicated via orthology, IEA based on SRC (Hsa)
- src.S (SRC proto-oncogene, non-receptor tyrosine kinase S homeolog): implicated via orthology, IEA based on SRC (Hsa)
- thpo.L (thrombopoietin L homeolog): implicated via orthology, IEA based on THPO (Hsa)
- thpo.S (thrombopoietin S homeolog): implicated via orthology, IEA based on THPO (Hsa)
- tnf.L (tumor necrosis factor L homeolog): marker via orthology, IEA based on TNF (Hsa) | implicated via orthology, IEA based on TNF (Hsa)
- tnf.S (tumor necrosis factor S homeolog): implicated via orthology, IEA based on TNF (Hsa) | marker via orthology, IEA based on TNF (Hsa)
- vwf.L (von Willebrand factor L homeolog): marker via orthology, IEA based on VWF (Hsa)
- was.L (WASP actin nucleation promoting factor L homeolog): implicated via orthology, IEA based on WAS (Hsa)
- was.S (WASP actin nucleation promoting factor S homeolog): implicated via orthology, IEA based on WAS (Hsa)
- zrsr2.L (zinc finger (CCCH type), RNA binding motif and serine/arginine rich 2 L homeolog): implicated via orthology, IEA based on ZRSR2 (Hsa)

Further genes annotated to more specific terms (44):
- cd36.L (CD36 molecule (CD36 blood group) L homeolog)
- il18.L (interleukin 18 gene 1 L homeolog)
- cd40lg.L (CD40 ligand (TNF superfamily, member 5, hyper-IgM syndrome) L homeolog)
- actn1.L (actinin alpha 1 L homeolog)
- pecam1.S (platelet and endothelial cell adhesion molecule 1 S homeolog)
- dnmt3a.L (DNA (cytosine-5-)-methyltransferase 3 alpha L homeolog)
- plat.L (plasminogen activator, tissue L homeolog)
- cd36.S (CD36 molecule (CD36 blood group) S homeolog)
- cfb.L (complement factor B L homeolog)
- tuba8.L (tubulin alpha 8 L homeolog)
- stt3b.L (STT3B, catalytic subunit of the oligosaccharyltransferase complex L homeolog)
- f2.S (coagulation factor II, thrombin S homeolog)
- pla2g7.L (phospholipase A2 group VII L homeolog)
- alb.L (albumin L homeolog)
- pecam1.L (platelet and endothelial cell adhesion molecule 1 L homeolog)
- il18.S (interleukin 18 gene 1 S homeolog)
- cd86.S (T-lymphocyte activation antigen CD86 S homeolog)
- actn1.S (actinin alpha 1 S homeolog)
- dpyd.L (dihydropyrimidine dehydrogenase L homeolog)
- abcc2.L (ATP binding cassette subfamily C member 2 L homeolog)
- cd40.S (CD40 molecule, TNF receptor superfamily member 5 S homeolog)
- cfb.S (complement factor B S homeolog)
- alb.S (albumin S homeolog)
- ptpn22.L (protein tyrosine phosphatase non-receptor type 22 L homeolog)
- c3.L (complement C3 L homeolog)
- cd40lg.S (CD40 ligand (TNF superfamily, member 5, hyper-IgM syndrome) S homeolog)
- f2.L (coagulation factor II, thrombin L homeolog)
- gfi1b.L (growth factor independent 1B transcription repressor L homeolog)
- sall4.S (spalt-like transcription factor 4 S homeolog)
- proc.L (protein C, inactivator of coagulation factors Va and VIIIa L homeolog)
- fas.S (Fas cell surface death receptor S homeolog)
- cd86.L (T-lymphocyte activation antigen CD86 L homeolog)
- proc.S (protein C, inactivator of coagulation factors Va and VIIIa S homeolog)
- c3.S (complement C3 S homeolog)
- cd40.L (CD40 molecule, TNF receptor superfamily member 5 L homeolog)
- dnmt3a.S (DNA (cytosine-5-)-methyltransferase 3 alpha S homeolog)
- c1galt1c1.S (C1GALT1 specific chaperone 1 S homeolog)
- tgfb1.L (transforming growth factor beta 1 L homeolog)
- tgfb1.S (transforming growth factor beta 1 S homeolog)
- stt3b.S (STT3B, catalytic subunit of the oligosaccharyltransferase complex S homeolog)
- sall4.L (spalt-like transcription factor 4 L homeolog)
- c1galt1c1.L (C1GALT1 specific chaperone 1 L homeolog)
- tuba8.S (tubulin alpha 8 S homeolog)
- gstm1.S (glutathione S-transferase mu 1 S homeolog)

Disease: thrombocytopenia
A blood platelet disease that is characterized by low a platelet count in the blood.
Identifier: DOID:1588
Synonyms: thrombocytopenias; thrombopenia; thrombopenias
Parent terms: is a blood platelet disease
Child terms with annotated genes: MYH-9 related disease (2); congenital disorder of glycosylation Ix (2); congenital amegakaryocytic thrombocytopenia (2); platelet-type bleeding disorder 17 (1); platelet-type bleeding disorder 15 (2); IVIC syndrome (2); X-linked thrombocytopenia with beta-thalassemia (2); acquired thrombocytopenia (9); thrombocytopenia due to platelet alloimmunization (4); Thrombotic Microangiopathies (40); Isolated Macrothrombocytopenia (2)
